Organism: Homo sapiens
Source: Harmonizome dataset DisGeNET Gene-Disease Associations
Set type: disease
Association: gene-disease associations curated from genetic association studies
Measurement: genetic association by data aggregation from genome-wide association and other genetic association studies

Genes (23):
BDKRB1 BDKRB2 CNR1 GRM1 GRM2 GRM3 GRM4 GRM5 KCNC4 KDR MT-CO3 NPY NPY2R P2RX4 P2RX7 SLC12A2 SLC12A5 SLC1A1 SLIT2 TEK TRPV1 VDR VEGFA

Set: Uncinate Epilepsy
Link: https://www.disgenet.org/browser/0/1/0/C0014558
